protein ADP-ribosyltransferase-substrate adaptor activity
Macaca mulatta, Gene Ontology annotations

An enzyme-substrate adaptor that bings together a protein ADP-ribosyl transferase and its substrate.

Identifier: GO:0140768
Parent terms: is a enzyme-substrate adaptor activity
Aspect: molecular function
Evidence codes: IEA electronic annotation

Genes annotated directly: enables, IEA (4):
- DTX3L (deltex E3 ubiquitin ligase 3L)
- HPF1 (histone PARylation factor 1)
- NMNAT1 (nicotinamide nucleotide adenylyltransferase 1)
- NMNAT2 (nicotinamide nucleotide adenylyltransferase 2)
